OVOL2 (ovo like zinc finger 2)
Homo sapiens, ChEA3, ReMap ChIP-seq library

Content: genes near the strongest ChIP-seq peaks of the factor, merged over experiments

Putative targets (39):
MT-TS1 MT-TY MT-TC MT-TN MT-TA MT-TQ MT-ND1 MT-TI MT-TM MT-ND2 MT-TW MT-CO1 MT-TD MT-CO2 MT-TK MT-ATP8 MT-ATP6 MT-CO3 MT-TL1 MT-TG MT-ND3 MT-TR MT-ND4L MT-ND4 MT-RNR2
MT-TV MT-TH MT-TS2 MT-TL2 MT-ND5 MT-RNR1 MT-TF MT-ND6 MT-TE MT-CYB MT-TT MT-TP RNU4-90P LUCAT1
